rno-miR-365-5p
Rattus norvegicus, miRDB v6.0

Method: targets predicted by MirTarget, scored from 50 to 100; a score above 80 is most likely real

Predicted targets, score 80 to 90 (20):
Ap2m1, Dkk2, Ehd4, Haus8, Hist1h2bq, Iqsec3, Kcnj11, Kics2, Lmnb2, Lztfl1, Pim2, Relch, Rgs4, Sfxn1, Slc6a17, Stox2, Txnl4b, Urb1, Wdfy2, Ybey

Predicted targets, score 90 to 100 (5):
Copz1, Adamts10, Pter, Mrpl10, Zbtb4
